microRNA set: Oscp1
Species: Mus musculus
Database: miEAA, miRTarBase mature

microRNAs (7):
mmu-miR-431-5p, mmu-miR-669e-5p, mmu-miR-339-5p, mmu-miR-10b-5p, mmu-miR-706, mmu-miR-10a-5p, mmu-miR-466i-3p
